Organism: Homo sapiens
Source: miEAA, miRWalk GO mature

microRNAs (18):
hsa-miR-98-5p, hsa-miR-155-5p, hsa-miR-193b-3p, hsa-miR-484, hsa-miR-423-3p, hsa-miR-324-5p, hsa-miR-125a-5p, hsa-miR-148b-3p, hsa-miR-106b-3p, hsa-miR-16-5p, hsa-miR-652-3p, hsa-miR-106b-5p, hsa-miR-615-3p, hsa-miR-17-5p, hsa-miR-92a-3p, hsa-miR-10a-5p, hsa-miR-103a-3p, hsa-miR-149-5p

microRNA set: GO0050667 homocysteine metabolic process
